# row (relative of woc)

Organism: Drosophila melanogaster
Source: TransmiR v3, ChIP-seq

Level 1: binding at a predicted promoter (133):
dme-bantam, dme-let-7, dme-mir-100, dme-mir-1003, dme-mir-1005, dme-mir-1006, dme-mir-1007, dme-mir-1008, dme-mir-1009, dme-mir-1012, dme-mir-1013, dme-mir-1015, dme-mir-1016, dme-mir-10404, dme-mir-11, dme-mir-11182, dme-mir-12, dme-mir-125, dme-mir-13b-2, dme-mir-184, dme-mir-190, dme-mir-193, dme-mir-2279, dme-mir-2281, dme-mir-2282,
dme-mir-2283, dme-mir-2489, dme-mir-2493, dme-mir-2494, dme-mir-2495, dme-mir-2496, dme-mir-2497, dme-mir-2498, dme-mir-2500, dme-mir-2501, dme-mir-252, dme-mir-2535b, dme-mir-275, dme-mir-279, dme-mir-281-1, dme-mir-281-2, dme-mir-282, dme-mir-283, dme-mir-2a-1, dme-mir-2a-2, dme-mir-2b-1, dme-mir-2b-2, dme-mir-304, dme-mir-305, dme-mir-306,
dme-mir-307a, dme-mir-308, dme-mir-310, dme-mir-311, dme-mir-312, dme-mir-313, dme-mir-318, dme-mir-33, dme-mir-3642, dme-mir-3644, dme-mir-3645, dme-mir-375, dme-mir-4910, dme-mir-4911, dme-mir-4912, dme-mir-4913, dme-mir-4914, dme-mir-4918, dme-mir-4919, dme-mir-4940, dme-mir-4942, dme-mir-4943, dme-mir-4947, dme-mir-4949, dme-mir-4951,
dme-mir-4952, dme-mir-4953, dme-mir-4954, dme-mir-4956, dme-mir-4957, dme-mir-4958, dme-mir-4962, dme-mir-4964, dme-mir-4965, dme-mir-4967, dme-mir-4968, dme-mir-4969, dme-mir-4972, dme-mir-4974, dme-mir-4978, dme-mir-4980, dme-mir-4984, dme-mir-4987, dme-mir-7, dme-mir-79, dme-mir-8, dme-mir-87, dme-mir-92a, dme-mir-92b, dme-mir-9370,
dme-mir-9371, dme-mir-9372, dme-mir-9373, dme-mir-9374, dme-mir-9375, dme-mir-9376, dme-mir-9377, dme-mir-9379, dme-mir-9380, dme-mir-9382, dme-mir-9383, dme-mir-9384, dme-mir-9388, dme-mir-965, dme-mir-966, dme-mir-967, dme-mir-970, dme-mir-978, dme-mir-979, dme-mir-980, dme-mir-986, dme-mir-987, dme-mir-988, dme-mir-991, dme-mir-992,
dme-mir-993, dme-mir-994, dme-mir-995, dme-mir-996, dme-mir-998, dme-mir-999, dme-mir-9b, dme-mir-9c
